# GO0032592 integral to mitochondrial membrane

Organism: Homo sapiens
Source: miEAA, miRWalk GO mature

microRNAs (15):
hsa-miR-671-5p, hsa-miR-30a-5p, hsa-miR-192-5p, hsa-miR-100-5p, hsa-miR-155-5p, hsa-miR-24-3p, hsa-miR-98-5p, hsa-miR-93-3p, hsa-miR-26b-5p, hsa-miR-215-5p, hsa-let-7b-5p, hsa-miR-92a-3p, hsa-miR-149-5p, hsa-miR-32-5p, hsa-miR-301b-3p
